Organism: Saccharomyces cerevisiae S288C
Source: Gene Ontology annotations
Aspect: biological process
Evidence codes: IDA direct assay

Genes annotated directly (1):
- AIP5 (Aip5p): involved in, IDA PMID:41065574

GO term: pointed-end actin filament capping
The binding of a protein or protein complex to the pointed (or minus) end of an actin filament, thus preventing the addition, exchange or removal of further actin subunits.
Identifier: GO:0051694
Synonyms: minus-end actin filament capping activity; minus-end F-actin capping activity; pointed-end actin capping activity; pointed-end F-actin capping activity
Parent terms: is a actin filament capping
